Organism: Danio rerio
Source: FishEnrichr library GO Biological Process 2018
Set type: genes annotated to a Gene Ontology biological process

Genes (30):
- supt5h (SPT5 homolog, DSIF elongation factor subunit)
- LOC101883902 (heterogeneous nuclear ribonucleoprotein A1-like 3)
- dis3l2 (DIS3 like 3'-5' exoribonuclease 2)
- wdr33 (WD repeat domain 33)
- aurkaip1 (aurora kinase A interacting protein 1)
- dis3 (DIS3 exosome endoribonuclease and 3'-5' exoribonuclease)
- pcf11 (PCF11 cleavage and polyadenylation factor subunit)
- dcp2 (decapping mRNA 2)
- ythdf2 (YTH N6-methyladenosine RNA binding protein F2)
- clp1 (cleavage factor polyribonucleotide kinase subunit 1)
- snapc3 (small nuclear RNA activating complex, polypeptide 3)
- tbp (TATA box binding protein)
- rbm38 (RNA binding motif protein 38)
- rbm24a (RNA binding motif protein 24a)
- ago3b (argonaute RISC catalytic component 3b)
- rbm24b (RNA binding motif protein 24b)
- tnpo3 (transportin 3)
- zgc:165603 (zgc:165603)
- cpsf1 (cleavage and polyadenylation specific factor 1)
- mettl16 (methyltransferase 16, N6-methyladenosine)
- nudt21 (nudix hydrolase 21)
- cnot10 (CCR4-NOT transcription complex, subunit 10)
- supt4h1 (SPT4 homolog, DSIF elongation factor subunit)
- srrm4 (serine/arginine repetitive matrix 4)
- cstf3 (cleavage stimulation factor subunit 3)
- lsm8 (LSM8 homolog, U6 small nuclear RNA associated)
- alkbh5 (alkB homolog 5, RNA demethylase)
- mettl3 (methyltransferase like 3)
- cnot7 (CCR4-NOT transcription complex, subunit 7)
- dis3l (DIS3 like exosome 3'-5' exoribonuclease)

Gene set: mRNA metabolic process (GO:0016071)
